# decreased size of the ventral fin margin

Organism: Xenopus laevis
Source: Xenbase phenotype annotations

An abnormal reduction in the size of the ventral fin margin.

Genes whose perturbation gives this phenotype (1):
- rab7a.L (RAB7A, member RAS oncogene family L homeolog): morpholino injection PMID:34096568

Identifier: XPO:0128888
Synonyms: abnormally small ventral fin margin
